# mitochondrial large ribosomal subunit assembly (GO:1902775)

Organism: Homo sapiens
Source: miEAA, GO Annotations indirect mature

microRNAs (23):
- hsa-let-7b-5p
- hsa-miR-1226-3p
- hsa-miR-1260b
- hsa-miR-149-5p
- hsa-miR-15b-5p
- hsa-miR-16-5p
- hsa-miR-193b-3p
- hsa-miR-197-3p
- hsa-miR-219b-3p
- hsa-miR-2355-3p
- hsa-miR-26b-5p
- hsa-miR-302f
- hsa-miR-370-3p
- hsa-miR-4286
- hsa-miR-4311
- hsa-miR-4733-3p
- hsa-miR-484
- hsa-miR-589-3p
- hsa-miR-6500-3p
- hsa-miR-676-3p
- hsa-miR-6893-3p
- hsa-miR-92a-3p
- hsa-miR-93-3p
